# stimulusinduced

Organism: Homo sapiens
Source: Harmonizome dataset GeneRIF Biological Term Annotations
Set type: biological term
Association: gene-biological term associations from literature-supported statements describing functions of genes
Measurement: association by literature curation

Genes (7):
- ADIPOQ (adiponectin, C1Q and collagen domain containing)
- PLA2G2E (phospholipase A2 group IIE)
- WDR1 (WD repeat domain 1)
- ANGPT2 (angiopoietin 2)
- TNF (tumor necrosis factor)
- ACTG1 (actin gamma 1)
- MAPK1 (mitogen-activated protein kinase 1)
